Organism: Rattus norvegicus
Source: Gene Ontology annotations
Aspect: cellular component
Evidence codes: IBA biological aspect of ancestor; IDA direct assay; IEA electronic annotation; ISO sequence orthology; ISS sequence or structural similarity

Genes annotated directly (12):
- Actr1a (actin related protein 1A): located in, IDA PMID:10671377
- Ccdc181 (coiled-coil domain containing 181): located in, ISS; IEA; ISO
- Cep131 (centrosomal protein 131): located in, IEA
- Cfap70 (cilia and flagella associated protein 70): is active in, ISO
- Drc9 (dynein regulatory complex subunit 9): located in, ISS; ISO
- Dync1h1 (dynein cytoplasmic 1 heavy chain 1): located in, IDA PMID:8006076
- Odf1 (outer dense fiber of sperm tails 1): is active in, IBA | located in, ISS; ISO
- Ran (RAN, member RAS oncogene family): located in, IDA PMID:12211070
- Rimbp3 (RIMS binding protein 3): colocalizes with, IBA | located in, ISO
- Spef2 (sperm flagellar and cilia associated 2): is active in, IBA | located in, ISO
- Spmip6 (sperm microtubule inner protein 6): is active in, IBA | located in, ISO
- Tmco5a (transmembrane and coiled-coil domains 5A): located in, ISS; ISO

Genes annotated directly: located in, IEA; ISO (9):
- Ppp1r42 (protein phosphatase 1, regulatory subunit 42)
- Dnai1 (dynein, axonemal, intermediate chain 1)
- Cfap221 (cilia and flagella associated protein 221)
- Stk33 (serine/threonine kinase 33)
- Ift20 (intraflagellar transport 20)
- Ccdc42 (coiled-coil domain containing 42)
- Pacrg (parkin coregulated)
- Spag17 (sperm associated antigen 17)
- Lztfl1 (leucine zipper transcription factor-like 1)

Genes annotated directly: located in, ISO (10):
Ccdc38, Cfap53, Cfap61, Ift88, Lrguk, Meig1, Snapin, Spag16, Spag6l, Strbp

GO term: manchette
A tubular array of microtubules that extends from the perinuclear ring surrounding the spermatid nucleus to the flagellar axoneme. The manchette may also contain F-actin filaments.
Identifier: GO:0002177
Parent terms: is a cellular anatomical structure; part of microtubule cytoskeleton
